Organism: Caenorhabditis elegans
Source: TargetScan Worm 6.2
Method: predicted from conserved seed matches in 3' UTRs; 8mer sites are usually the strongest, then 7mer-m8 and 7mer-A1

Predicted targets with a conserved site (70):
- D1022.4 (Dienelactone hydrolase domain-containing protein)
- C08G9.2 (uncharacterized protein)
- ZK154.4 (uncharacterized protein)
- F54C1.1 (glucuronosyltransferase)
- uggt-1 (UDP-Glucose Glycoprotein glucosylTransferase)
- nhr-66 (Nuclear hormone receptor family member nhr-66)
- Carboxylesterases
- ddr-2 (Discoidin domain-containing receptor tyrosine kinase B)
- unk-1 (C3H1-type domain-containing protein)
- prmn-1 (PRoMiNin (5-transmembrane domain glycoprotein) homolog)
- cct-6 (T-complex protein 1 subunit zeta)
- ZK742.6 (uncharacterized protein)
- npr-2 (G-protein coupled receptors family 1 profile domain-containing protein)
- F46H5.4 (C2 DOCK-type domain-containing protein)
- pqn-74 (Chitin-binding type-2 domain-containing protein)
- eif-3.B (Eukaryotic translation initiation factor 3 subunit B)
- inx-5 (Innexin-5)
- chl-1 (ATP-dependent DNA helicase chl-1)
- cth-2 (Putative cystathionine gamma-lyase 2)
- K11H3.3 (Putative tricarboxylate transport protein, mitochondrial)
- pqn-22 (ZM domain-containing protein;Zasp-like motif domain-containing protein)
- egl-15 (Myoblast growth factor receptor egl-15;receptor protein-tyrosine kinase)
- lgc-39 (Ligand-Gated ion Channel)
- peb-1 (FLYWCH-type zinc finger-containing protein peb-1)
- sqd-1 (RRM domain-containing protein)
- tfg-1 (Protein tfg-1)
- plc-1 (1-phosphatidylinositol 4,5-bisphosphate phosphodiesterase epsilon-1;Phosphoinositide phospholipase C)
- T24D3.2 (Ovule protein)
- cct-8 (CCT-theta;T-complex protein 1 subunit theta)
- ahcy-1 (Adenosylhomocysteinase)
- F26F4.5 (Calponin-homology (CH) domain-containing protein)
- ndub-11 (NADH dehydrogenase)
- alg-5 (Protein argonaute-2)
- pdi-3 (Protein disulfide-isomerase)
- dpy-2 (Cuticle collagen dpy-2)
- chc-1 (putative clathrin heavy chain 1)
- pqn-65 (Prion-like-(Q/N-rich)-domain-bearing protein)
- gtf-2E2 (Transcription initiation factor IIE subunit beta)
- dep-1 (Receptor-type tyrosine-protein phosphatase dep-1)
- cdc-48.1 (Transitional endoplasmic reticulum ATPase homolog 1)
- Y15E3A.5 (uncharacterized protein)
- F49E12.8 (Protein phosphatase inhibitor 2)
- let-92 (Serine/threonine-protein phosphatase 2A catalytic subunit)
- swsn-4 (SWI/SNF chromatin remodeling complex core catalytic subunit swsn-4)
- R02E12.5 (Zgc:)
- wapl-1 (WAPL domain-containing protein;Wings apart-like protein homolog 1)
- mvb-12 (Multivesicular body subunit 12A)
- C05C9.1 (BPI2 domain-containing protein)
- unc-7 (Innexin;Innexin unc-7)
- F53E4.1 (Kelch domain-containing protein 10;Kelch domain-containing protein 3)
- nhr-91 (Nuclear hormone receptor family member nhr-91)
- ZK355.2 (DUF1084 domain-containing protein;G protein-coupled receptor)
- pygl-1 (Alpha-1,4 glucan phosphorylase)
- R10E11.5 (Apolipoprotein A1/A4/E domain protein)
- dkf-2 (Serine/threonine-protein kinase dkf-2)
- ncx-5 (Sodium/calcium exchanger membrane region domain-containing protein)
- spv-1 (F-BAR domain-containing protein;Spermathecal Physiology Variant)
- mpk-2 (Mitogen-activated protein kinase)
- R11A5.6 (uncharacterized protein)
- F20G2.3 (CRAL-TRIO domain-containing protein)
- F52D10.2 (PID domain-containing protein)
- myo-3 (Myosin-3)
- spig-9 (Minor capsid protein)
- ugt-19 (glucuronosyltransferase)
- Y32F6B.1 (Solute carrier organic anion transporter family member)
- nhr-1 (Nuclear hormone receptor family member nhr-1;Nuclear receptor domain-containing protein)
- M163.1 (uncharacterized protein)
- npa-1 (Polyprotein allergen nematode domain-containing protein)
- glel-1 (RanBD1 domain-containing protein)
- cya-1 (G2/mitotic-specific cyclin-A1)

microRNA family (representative): cel-miR-1818
